# PMC8329233-41598 2021 95122 MOESM17 ESM.xlsx-Cone Down-Gene

Organism: Homo sapiens
Source: Enrichr library Rummagene signatures
Set type: gene sets mined from supplementary tables of open-access papers
Resource: https://rummagene.com/

Labelled down (27):
- LBH (LBH regulator of Wnt signaling pathway)
- PLAAT1 (phospholipase A and acyltransferase 1)
- TMEM14C (transmembrane protein 14C)
- GNB3 (G protein subunit beta 3)
- GUCA1A (guanylate cyclase activator 1A)
- TAFA3 (TAFA chemokine like family member 3)
- OPN1MW (opsin 1, medium wave sensitive)
- TMEM14B (transmembrane protein 14B)
- UQCRH (ubiquinol-cytochrome c reductase hinge protein)
- TMEM14EP (transmembrane protein 14E, pseudogene)
- PDE6H (phosphodiesterase 6H)
- OPN1LW (opsin 1, long wave sensitive)
- OPN1MW3 (opsin 1, medium wave sensitive 3)
- UQCRHL (ubiquinol-cytochrome c reductase hinge protein like)
- MAP6 (microtubule associated protein 6)
- ARR3 (arrestin 3)
- UQCC2 (ubiquinol-cytochrome c reductase complex assembly factor 2)
- GUCA1ANB-GUCA1A (GUCA1ANB-GUCA1A readthrough)
- MYL4 (myosin light chain 4)
- GUK1 (guanylate kinase 1)
- RIIAD1 (regulatory subunit of type II PKA R-subunit domain containing 1)
- CPLX4 (complexin 4)
- GNGT2 (G protein subunit gamma transducin 2)
- GNAT2 (G protein subunit alpha transducin 2)
- OPN1MW2 (opsin 1, medium wave sensitive 2)
- PLEKHB1 (pleckstrin homology domain containing B1)
- TMEM14DP (transmembrane protein 14D, pseudogene)

Study: PMC8329233
